Organism: Candida albicans SC5314
Source: Gene Ontology annotations
Aspect: biological process
Evidence codes: IEA electronic annotation

Genes annotated directly (1):
- CAALFM_C600260WA (ubiquitin-conjugating protein): acts upstream of or within, IEA

Further genes annotated to more specific terms (2):
RME1, YPT31

GO term: positive regulation of sporulation
Any process that activates, maintains or increases the frequency, rate or extent of sporulation, the process whose specific outcome is the progression of a spore over time, from its initiation to the mature structure.
Identifier: GO:0043938
Parent terms: is a regulation of sporulation; is a positive regulation of developmental process
Regulates: positively regulates sporulation
Child terms with annotated genes: positive regulation of sporulation resulting in formation of a cellular spore (3)
